Organism: Drosophila melanogaster
Source: FlyEnrichr library GO Biological Process 2018
Set type: genes annotated to a Gene Ontology biological process

Genes (68):
- hth (homothorax)
- Acer (Angiotensin-converting enzyme-related)
- Shab (Shaker cognate b)
- Myc (Myc)
- homer (homer)
- BTBD9 (BTB (POZ) domain containing 9)
- peb (pebbled)
- sNPF-R (short neuropeptide F receptor)
- Nup154 (Nucleoporin 154kD)
- bgm (bubblegum)
- Ets96B (Ets96B)
- lic (licorne)
- Rassf (Ras association family member)
- upd2 (unpaired 2)
- Nf1 (Neurofibromin 1)
- Hk (Hyperkinetic)
- Desat1 (Desaturase 1)
- wake (wide awake)
- Sec24CD (Secretory 24CD)
- EcR (Ecdysone receptor)
- sNPF (short neuropeptide F precursor)
- Pdk1 (Phosphoinositide-dependent kinase 1)
- Pdf (Pigment-dispersing factor)
- InR (Insulin-like receptor)
- gbb (glass bottom boat)
- Hipk (Homeodomain interacting protein kinase)
- step (steppke)
- hll (heimdall)
- S6k (Ribosomal protein S6 kinase)
- Ilp2 (Insulin-like peptide 2)
- cv (crossveinless)
- Ubx (Ultrabithorax)
- Ilp6 (Insulin-like peptide 6)
- Gbp1 (Growth-blocking peptide 1)
- scny (scrawny)
- mld (molting defective)
- Akt (Akt kinase)
- ey (eyeless)
- btsz (bitesize)
- SIFa (SIFamide)
- Sec23 (Secretory 23)
- Ih (I[[h]] channel)
- p53 (p53)
- qvr (quiver)
- tsl (torso-like)
- Tcs5 (Threonyl-carbamoyl synthesis 5)
- Usp2 (Ubiquitin specific protease 2)
- tsh (teashirt)
- Oamb (Octopamine receptor in mushroom bodies)
- PIP4K (Phosphatidylinositol 5-phosphate 4-kinase)
- p38b (p38b MAP kinase)
- Sar1 (Secretion-associated Ras-related 1)
- Orct2 (Organic cation transporter 2)
- kis (kismet)
- Tctp (Translationally controlled tumor protein)
- Dh31 (Diuretic hormone 31)
- bchs (blue cheese)
- rho-5 (rhomboid-5)
- cue (cueball)
- Synj (Synaptojanin)
- Pi3K92E (Phosphatidylinositol 3-kinase 92E)
- chico (chico)
- abd-A (abdominal A)
- dpp (decapentaplegic)
- mTor (mechanistic Target of rapamycin)
- Zyx (Zyxin)
- Sh (Shaker)
- tkv (thickveins)

Gene set: positive regulation of multicellular organismal process (GO:0051240)
